nucleolar ribonuclease P complex
Candida albicans SC5314, Gene Ontology annotations

A ribonuclease P complex located in the nucleolus of a eukaryotic cell, where it catalyzes the 5' endonucleolytic cleavage of precursor tRNAs to yield mature tRNAs. Eukaryotic nucleolar ribonuclease P complexes generally contain a single RNA molecule that is necessary but not sufficient for catalysis, and several protein molecules.

Identifier: GO:0005655
Synonyms: nucleolar RNase P complex
Parent terms: is a multimeric ribonuclease P complex; is a nuclear protein-containing complex; part of nucleolus
Aspect: cellular component
Evidence codes: IBA biological aspect of ancestor; IEA electronic annotation

Genes annotated directly (1):
- CAALFM_C112480WA (uncharacterized protein): part of, IEA; IBA

Genes annotated directly: part of, IBA (6):
CAALFM_C400740WA, POP3, RPP1, RPR2, CAALFM_CR03200CA, SNM1
